GO term: N-glycan processing
Species: Sus scrofa
Database: Gene Ontology annotations
Description: The conversion of N-linked glycan (N = nitrogen) structures from the initially transferred oligosaccharide to a mature form, by the actions of glycosidases and glycosyltransferases. The early processing steps are conserved and play roles in glycoprotein folding and trafficking.
Identifier: GO:0006491
Synonyms: N-linked glycoprotein maturation
Parent terms: is a glycoprotein biosynthetic process; part of protein N-linked glycosylation
Child terms with annotated genes: N-glycan processing to lysosome (1)
Aspect: biological process
Evidence codes: IBA biological aspect of ancestor; IEA electronic annotation; ISS sequence or structural similarity

Genes annotated directly (2):
- GANAB (glucosidase II alpha subunit): involved in, IEA; ISS; IBA
- ST8SIA4 (ST8 alpha-N-acetyl-neuraminide alpha-2,8-sialyltransferase 4): involved in, IBA; IEA

Genes annotated directly: involved in, IBA (7):
- PRKCSH (PRKCSH beta subunit of glucosidase II)
- ENGASE (endo-beta-N-acetylglucosaminidase)
- ST8SIA3 (ST8 alpha-N-acetyl-neuraminide alpha-2,8-sialyltransferase 3)
- MAN2A2 (mannosidase alpha class 2A member 2)
- ST8SIA5 (ST8 alpha-N-acetyl-neuraminide alpha-2,8-sialyltransferase 5)
- ST8SIA6 (ST8 alpha-N-acetyl-neuraminide alpha-2,8-sialyltransferase 6)
- GANC (glucosidase alpha, neutral C)

Genes annotated directly: involved in, IEA (4):
MAN1C1, POFUT3, FUT9, POFUT4

Further genes annotated to more specific terms (1):
GNPTAB
